Organism: Homo sapiens
Source: Enrichr library Rare Diseases AutoRIF Gene Lists
Set type: genes associated with a disease
Resource: https://amp.pharm.mssm.edu/geneshot/

Genes (87):
- NMS (neuromedin S)
- VSX1 (visual system homeobox 1)
- PGF (placental growth factor)
- PUF60 (poly(U) binding splicing factor 60)
- BOLL (boule RNA binding protein)
- ADIPOQ (adiponectin, C1Q and collagen domain containing)
- COIL (coilin)
- EPO (erythropoietin)
- ACE (angiotensin I converting enzyme)
- CD1A (CD1a molecule)
- MEN1 (menin 1)
- SRI (sorcin)
- GPR161 (G protein-coupled receptor 161)
- IGIP (IgA inducing protein)
- SOX3 (SRY-box transcription factor 3)
- SST (somatostatin)
- PTPN22 (protein tyrosine phosphatase non-receptor type 22)
- ASL (argininosuccinate lyase)
- TG (thyroglobulin)
- PRKN (parkin RBR E3 ubiquitin protein ligase)
- IHH (Indian hedgehog signaling molecule)
- SHBG (sex hormone binding globulin)
- SCD (stearoyl-CoA desaturase)
- CD68 (CD68 molecule)
- C2 (complement C2)
- PROP1 (PROP paired-like homeobox 1)
- ADM (adrenomedullin)
- BRAF (B-Raf proto-oncogene, serine/threonine kinase)
- SHOC2 (SHOC2 leucine rich repeat scaffold protein)
- FGFR1 (fibroblast growth factor receptor 1)
- PRL (prolactin)
- PTH (parathyroid hormone)
- A2ML1 (alpha-2-macroglobulin like 1)
- C3 (complement C3)
- MECOM (MDS1 and EVI1 complex locus)
- HESX1 (HESX homeobox 1)
- NRAS (NRAS proto-oncogene, GTPase)
- KLHL27 (kelch like family member 27)
- POMC (proopiomelanocortin)
- PIP (prolactin induced protein)
- CRH (corticotropin releasing hormone)
- CTH (cystathionine gamma-lyase)
- SELL (selectin L)
- IGF1 (insulin like growth factor 1)
- IGHD (immunoglobulin heavy constant delta)
- RIT1 (Ras like without CAAX 1)
- GHRH (growth hormone releasing hormone)
- RAF1 (Raf-1 proto-oncogene, serine/threonine kinase)
- PCNA (proliferating cell nuclear antigen)
- AGA (aspartylglucosaminidase)
- GAA (alpha glucosidase)
- MKI67 (marker of proliferation Ki-67)
- HP (haptoglobin)
- HCRT (hypocretin neuropeptide precursor)
- CPZ (carboxypeptidase Z)
- LHX4 (LIM homeobox 4)
- ECD (ecdysoneless cell cycle regulator)
- TPO (thyroid peroxidase)
- SOS1 (SOS Ras/Rac guanine nucleotide exchange factor 1)
- CEACAM5 (CEA cell adhesion molecule 5)
- OLAH (oleoyl-ACP hydrolase)
- PTS (6-pyruvoyltetrahydropterin synthase)
- TGFB1 (transforming growth factor beta 1)
- KRAS (KRas proto-oncogene, GTPase)
- OTX2 (orthodenticle homeobox 2)
- ARC (activity regulated cytoskeleton associated protein)
- RELA (RELA proto-oncogene, NF-kB subunit)
- PPAT (phosphoribosyl pyrophosphate amidotransferase)
- TRH (thyrotropin releasing hormone)
- MSC (musculin)
- SSTR5 (somatostatin receptor 5)
- PROKR2 (prokineticin receptor 2)
- PROM1 (prominin 1)
- IGFBP3 (insulin like growth factor binding protein 3)
- MSN (moesin)
- CPM (carboxypeptidase M)
- AIRE (autoimmune regulator)
- PTPN11 (protein tyrosine phosphatase non-receptor type 11)
- SSTR2 (somatostatin receptor 2)
- GAN (gigaxonin)
- STH (saitohin)
- PKHD1 (PKHD1 ciliary IPT domain containing fibrocystin/polyductin)
- ADO (2-aminoethanethiol dioxygenase)
- NKX2-1 (NK2 homeobox 1)
- ALMS1 (ALMS1 centrosome and basal body associated protein)
- TEC (tec protein tyrosine kinase)
- AVP (arginine vasopressin)

Gene list: Empty sella syndrome
